# resistance to chemicals: increased (UK-2A)

Organism: Saccharomyces cerevisiae S288C
Source: Saccharomyces Genome Database phenotype annotations

Genes whose perturbation gives this phenotype (1):
- COB (cytochrome b): reduction of function, classical genetics PMID:28960782

Parent terms: is a resistance to chemicals: increased
